Organism: Homo sapiens
Source: Harmonizome dataset GeneRIF Biological Term Annotations
Set type: biological term
Association: gene-biological term associations from literature-supported statements describing functions of genes
Measurement: association by literature curation

Genes (37):
STC1, ITGB1, PECAM1, TGM2, NEWENTRY, DICER1, LBP, CD14, EDEM1, EMP2, ERVW-1, IDO1, HSF1, NUMA1, FGF2, OLIG2, BCL2L10, NODAL, LGR5, SLC22A5, BMP4, IFNG, ST14, TRIM21, GIP,
SFTPA1, PPM1D, TBXT, FASLG, SLC20A1, AREG, ATOH1, PTPN4, POU5F1, CXCL11, GDF9, REST

Gene set: competence
